response to anesthetic
Homo sapiens, Gene Ontology annotations

Any process that results in a change in state or activity of a cell or an organism (in terms of movement, secretion, enzyme production, gene expression, etc.) as a result of an anesthetic stimulus. An anesthetic is a substance that causes loss of feeling, awareness, or sensation.

Identifier: GO:0072347
Synonyms: response to anaesthetic
Parent terms: is a response to chemical
Aspect: biological process
Evidence codes: IEA electronic annotation

Genes annotated directly: involved in, IEA (4):
CASP3, CASP9, S100B, CASP8
